Organism: Homo sapiens
Source: Enrichr library Rare Diseases GeneRIF ARCHS4 Predictions
Set type: genes associated with a disease
Resource: https://www.ncbi.nlm.nih.gov/gene/about-generif

Genes (200):
A2M, ABLIM3, ACRBP, ACVRL1, ADGRF5, ADIPOQ, AKAP19, AL513122.2, ALOX12, ANO6, AOC3, AQP10, AQP7, ARHGAP18, ARHGAP31, ARHGAP6, ARHGEF12, ARHGEF15, ASAH1, BEND2, BMP6, CABP5, CALCOCO1, CAST, CAVIN2,
CCL14, CD226, CD93, CDH5, CETP, CFAP161, CLEC1B, CMTM5, COL15A1, CPNE5, CTDSPL, CTSA, CXCR2P1, CYB5R3, DAB2, DAPP1, DDX11L1, DDX11L10, DDX11L2, DDX11L9, DOCK6, E2F6P4, ECE1, ECM2, EHD3,
ELOVL7, EMP1, ENDOD1, ENKUR, EPAS1, ESAM, FAXDC2, FRMD3, FURIN, FZD4, GAS2L1, GASK1B, GFI1B, GGTA1P, GNG11, GNS, GP1BA, GP6, GP9, GPD1, GRAP2, GSN, GSTA6P, H2AC6, H6PD,
HIPK3, HSPG2, IL13RA1, IL6ST, ITGA2B, ITGB3, ITM2B, JCAD, KCTD12, KIF13A, KIF28P, KLF9, LAMA4, LAMB2, LEPR, LEPROT, LGALS12, LIMS1, LIPE, LRP1, LRRC32, LY6G6F, LYVE1, MAP3K7CL, MARCHF2,
MAX, MBNL1, MCAM, MFAP3L, MGLL, MINDY1, MIR1199, MMD, MMRN2, MPIG6B, MPP1, MTPN, MYL9, MYO1C, MYZAP, NAT8B, NCBP2L, NCOA4, NUCB1, P2RY12, PCGF5, PDLIM1, PDZK1IP1, PEAR1, PECAM1,
PF4, PF4V1, PICALM, PKHD1L1, PLIN1, PLXND1, PNPLA2, PPBP, PPBPP2, PRKAR2B, PROS1, PTCRA, PTGS1, PTP4A2P2, PTPN18, PTPRB, PTPRM, RAB27B, RAMP3, RAPGEF3, RGS10, RGS18, RNF11, RP11-1180F24.1, RP11-578F21.9,
RSU1, RUFY1, SASH1, SCGB1C1, SCGB1C2, SELP, SEMA3G, SERPINF1, SH3BGRL2, SLC12A4, SLC40A1, SLFN14, SMIM5, SMOX, SORBS1, SPTBN1, SPX, STAT3, STOM, SYNPO, TACC1, TAL1, TBC1D2B, TGFBR2, TGOLN2,
TJP2, TLN1, TMBIM1, TMEM140, TMEM40, TNS1, TNS2, TNS3, TNXB, TPP1, TRARG1, TRBV7-5, TREML1, TRIM40, TSPAN9, TUBA8, TUBB1, UTRN, VCL, VSIG2, VWF, WHAMMP2, XK, XXBAC-BPG32J3.20, ZNF185

Gene set: Priapism
